Organism: Mus musculus
Source: MSigDB 2026.2.Mm, GO biological process

Members (5):
- Acat1 (acetyl-Coenzyme A acetyltransferase 1)
- Mmut (methylmalonyl-Coenzyme A mutase)
- Nudt19 (nudix hydrolase 19)
- Nudt7 (nudix hydrolase 7)
- Nudt8 (nudix hydrolase 8)

Gene list: GOBP_PROPIONYL_COA_METABOLIC_PROCESS
propionyl-CoA metabolic process
Exact source: GO:1902858
